Organism: Xenopus tropicalis
Source: Gene Ontology annotations
Aspect: biological process
Evidence codes: IBA biological aspect of ancestor; IEA electronic annotation; ISS sequence or structural similarity

Genes annotated directly (7):
- gmnn: acts upstream of or within, IEA
- obi1 (ORC ubiquitin ligase 1): acts upstream of or within, IEA | involved in, IBA
- dscc1: acts upstream of or within, ISS
- mcidas (multiciliate differentiation and DNA synthesis associated cell cycle protein): acts upstream of or within, IEA
- rbbp6 (RB binding protein 6, ubiquitin ligase): involved in, IBA
- fbxo5 (F-box protein 5): acts upstream of or within, ISS
- pcna (proliferating cell nuclear antigen): acts upstream of or within, IEA

Further genes annotated to more specific terms (21):
baz1a, cdt1, ctc1, dbf4, dbf4b, ereg, gmnc, mcm2, mcm3, mcm4, mcm5, mcm6, mcm6.2, mcm7, mcm8, mcm9, mcmdc2, ssbp1, timeless, tipin, zmcm3

GO term: regulation of DNA replication
Any process that modulates the frequency, rate or extent of DNA replication.
Identifier: GO:0006275
Parent terms: is a regulation of DNA metabolic process
Regulates: regulates DNA replication
Child terms with annotated genes: negative regulation of DNA replication (2); positive regulation of DNA replication (6); regulation of DNA-templated DNA replication (20)
